# Buruli ulcer disease

Organism: Danio rerio
Source: Alliance of Genome Resources disease annotations
Evidence codes: IEA electronic annotation

A primary bacterial infectious disease that results in infection located in skin or located in subcutaneous tissue, has material basis in Mycobacterium ulcerans, which could be transmitted by insects. The bacterium produces a toxin, named mycolactone, which causes subcutaneous fat necrosis and inhibits an immune response. The infection has symptom nodule, which is a painless, mobile swelling in the skin.

Associated genes (1):
- slc11a2 (solute carrier family 11 member 2): implicated via orthology, IEA based on SLC11A1 (Hsa)

Identifier: DOID:0050456
Synonyms: Bairnsdale ulcer; Buruli ulcer; Buruli ulcer diseases; BURULI ULCER, SUSCEPTIBILITY TO; Daintree ulcer; Mossman ulcer
Parent terms: is a primary bacterial infectious disease; is a chronic ulcer of skin; is a Nontuberculous Mycobacterium Infections
